Meiotic Synapsis R-HSA-1221632
Homo sapiens, Enrichr library Reactome 2022

Set type: genes taking part in a curated pathway
Resource: https://reactome.org/download-data

Genes (60):
- H2BC12 (H2B clustered histone 12)
- TERF2 (telomeric repeat binding factor 2)
- H2BC21 (H2B clustered histone 21)
- SYNE1 (spectrin repeat containing nuclear envelope protein 1)
- H2AC20 (H2A clustered histone 20)
- H2AC6 (H2A clustered histone 6)
- SUN1 (Sad1 and UNC84 domain containing 1)
- POT1 (protection of telomeres 1)
- H2AB1 (H2A.B variant histone 1)
- SYCE2 (synaptonemal complex central element protein 2)
- H2BC4 (H2B clustered histone 4)
- H2BC14 (H2B clustered histone 14)
- H2BC5 (H2B clustered histone 5)
- RAD21 (RAD21 cohesin complex component)
- REC8 (REC8 meiotic cohesin complex component)
- H2BC26 (H2B clustered histone 26)
- SYCP3 (synaptonemal complex protein 3)
- H2AZ1 (H2A.Z variant histone 1)
- BRCA1 (BRCA1 DNA repair associated)
- LMNA (lamin A/C)
- H2BC15 (H2B clustered histone 15)
- H2AZ2 (H2A.Z variant histone 2)
- SYCP2 (synaptonemal complex protein 2)
- PMEPA1 (prostate transmembrane protein, androgen induced 1)
- UBE2I (ubiquitin conjugating enzyme E2 I)
- HSPA2 (heat shock protein family A (Hsp70) member 2)
- SMC1B (structural maintenance of chromosomes 1B)
- TERF1 (telomeric repeat binding factor 1)
- STAG3 (STAG3 cohesin complex component)
- H2AC19 (H2A clustered histone 19)
- H2BC17 (H2B clustered histone 17)
- H3-4 (H3.4 histone, cluster member)
- SERPINA2 (serpin family A member 2 (gene/pseudogene))
- H2AJ (H2A.J histone)
- H2BC3 (H2B clustered histone 3)
- H2AC7 (H2A clustered histone 7)
- FKBP6 (FKBP prolyl isomerase family member 6 (inactive))
- ACD (ACD shelterin complex subunit and telomerase recruitment factor)
- SUN2 (Sad1 and UNC84 domain containing 2)
- H2BC12L (H2B clustered histone 12 like)
- SYCE1 (synaptonemal complex central element protein 1)
- SYCE3 (synaptonemal complex central element protein 3)
- LMNB1 (lamin B1)
- SYCP1 (synaptonemal complex protein 1)
- DIDO1 (death inducer-obliterator 1)
- H2AC14 (H2A clustered histone 14)
- H2AC4 (H2A clustered histone 4)
- H2BC9 (H2B clustered histone 9)
- STAG2 (STAG2 cohesin complex component)
- H2BC1 (H2B clustered histone 1)
- TERF2IP (TERF2 interacting protein)
- TINF2 (TERF1 interacting nuclear factor 2)
- H2AX (H2A.X variant histone)
- TEX12 (testis expressed 12)
- H2BC13 (H2B clustered histone 13)
- SMC1A (structural maintenance of chromosomes 1A)
- SMC3 (structural maintenance of chromosomes 3)
- SYNE2 (spectrin repeat containing nuclear envelope protein 2)
- H4C15 (H4 clustered histone 15)
- H2BC11 (H2B clustered histone 11)
